RNF139
Homo sapiens, miEAA, NPInter mature

microRNAs (61):
- hsa-miR-101-3p
- hsa-miR-10b-3p
- hsa-miR-1276
- hsa-miR-128-3p
- hsa-miR-130a-3p
- hsa-miR-139-3p
- hsa-miR-144-3p
- hsa-miR-148b-3p
- hsa-miR-186-3p
- hsa-miR-191-3p
- hsa-miR-197-3p
- hsa-miR-199a-3p
- hsa-miR-199b-3p
- hsa-miR-200b-3p
- hsa-miR-200c-3p
- hsa-miR-202-3p
- hsa-miR-222-3p
- hsa-miR-27a-3p
- hsa-miR-27b-3p
- hsa-miR-298
- hsa-miR-30a-3p
- hsa-miR-30b-3p
- hsa-miR-30c-1-3p
- hsa-miR-30d-3p
- hsa-miR-30e-3p
- hsa-miR-3129-5p
- hsa-miR-3143
- hsa-miR-3148
- hsa-miR-3173-3p
- hsa-miR-331-3p
- hsa-miR-421
- hsa-miR-4257
- hsa-miR-4269
- hsa-miR-4272
- hsa-miR-429
- hsa-miR-4311
- hsa-miR-452-3p
- hsa-miR-4676-3p
- hsa-miR-499a-3p
- hsa-miR-513a-3p
- hsa-miR-543
- hsa-miR-545-3p
- hsa-miR-548a-5p
- hsa-miR-548b-3p
- hsa-miR-548c-3p
- hsa-miR-548d-3p
- hsa-miR-548h-5p
- hsa-miR-548i
- hsa-miR-548j-5p
- hsa-miR-548m
- hsa-miR-548w
- hsa-miR-552-3p
- hsa-miR-559
- hsa-miR-562
- hsa-miR-570-3p
- hsa-miR-582-3p
- hsa-miR-583
- hsa-miR-600
- hsa-miR-769-3p
- hsa-miR-892c-3p
- hsa-miR-936
